Organism: Mus musculus
Source: MouseCyc, ConsensusPathDB

Genes (6):
- Amdhd2 (amidohydrolase domain containing 2)
- Gne (glucosamine (UDP-N-acetyl)-2-epimerase/N-acetylmannosamine kinase)
- Gnpda1 (glucosamine-6-phosphate deaminase 1)
- Gnpda2 (glucosamine-6-phosphate deaminase 2)
- Hoga1 (4-hydroxy-2-oxoglutarate aldolase 1)
- Npl (N-acetylneuraminate pyruvate lyase)

Pathway: superpathway of N-acetylglucosamine, N-acetylmannosamine and N-acetylneuraminate degradation
